Organism: Mus musculus
Source: miEAA, Cellular miRNAome Highly expressed mature

microRNAs (11):
mmu-let-7c-5p, mmu-miR-100-5p, mmu-miR-10a-5p, mmu-miR-10b-5p, mmu-miR-127-3p, mmu-miR-143-3p, mmu-miR-191-5p, mmu-miR-21a-5p, mmu-miR-22-3p, mmu-miR-26a-5p, mmu-miR-27a-3p

microRNA set: Highly expressed in Bone marrow mesenchymal stem cell
